Organism: Macaca mulatta
Source: Gene Ontology annotations
Aspect: molecular function
Evidence codes: IEA electronic annotation

Genes annotated directly (2):
- MLLT3 (MLLT3 super elongation complex subunit): enables, IEA
- YEATS2 (YEATS domain containing 2): enables, IEA

Further genes annotated to more specific terms (76):
- ABRAXAS1 (abraxas 1, BRCA1 A complex subunit)
- ABRAXAS2 (abraxas 2, BRISC complex subunit)
- AGL (amylo-alpha-1, 6-glucosidase, 4-alpha-glucanotransferase)
- ANK2 (ankyrin 2)
- APLF (aprataxin and PNKP like factor)
- ASCC2 (activating signal cointegrator 1 complex subunit 2)
- ATRIP (ATR interacting protein)
- BABAM2 (BRISC and BRCA1 A complex member 2)
- BAG6 (BAG cochaperone 6)
- BRCC3 (BRCA1/BRCA2-containing complex subunit 3)
- BRD2 (bromodomain containing 2)
- CHD1L (chromodomain helicase DNA binding protein 1 like)
- DZIP3 (DAZ interacting zinc finger protein 3)
- EP300 (E1A binding protein p300)
- EPS15 (epidermal growth factor receptor pathway substrate 15)
- F6TSW2
- F6ZTM6
- FAAP20 (FA core complex associated protein 20)
- HDAC6 (histone deacetylase 6)
- HTATSF1 (HIV-1 Tat specific factor 1)
- IKBKE (inhibitor of nuclear factor kappa B kinase subunit epsilon)
- IKBKG (inhibitor of nuclear factor kappa B kinase regulatory subunit gamma)
- L3MBTL3 (L3MBTL histone methyl-lysine binding protein 3)
- LYN (LYN proto-oncogene, Src family tyrosine kinase)
- MACROH2A1 (macroH2A.1 histone)
- MINDY1 (MINDY lysine 48 deubiquitinase 1)
- MINDY2 (MINDY lysine 48 deubiquitinase 2)
- NBN (nibrin)
- NPLOC4 (NPL4 homolog, ubiquitin recognition factor)
- OPTN (optineurin)
- OS9 (OS9 endoplasmic reticulum lectin)
- OTUD7B (OTU deubiquitinase 7B)
- PARP2 (poly(ADP-ribose) polymerase 2)
- PELI2 (pellino E3 ubiquitin protein ligase family member 2)
- PHF20L1 (PHD finger protein 20 like 1)
- PLCG2 (phospholipase C gamma 2)
- PRPF8 (pre-mRNA processing factor 8)
- PSMD4 (proteasome 26S subunit ubiquitin receptor, non-ATPase 4)
- PTPN6 (protein tyrosine phosphatase non-receptor type 6)
- RAD18 (RAD18 E3 ubiquitin protein ligase)
- RAD23A (RAD23 homolog A, nucleotide excision repair protein)
- RAD23B (RAD23 homolog B, nucleotide excision repair protein)
- RNF168 (ring finger protein 168)
- RNF169 (ring finger protein 169)
- RNF31 (ring finger protein 31)
- SGF29 (SAGA complex associated factor 29)
- SHARPIN (SHANK associated RH domain interactor)
- SOCS2 (suppressor of cytokine signaling 2)
- SOCS7 (suppressor of cytokine signaling 7)
- SPRTN (SprT-like N-terminal domain)
- SQSTM1 (sequestosome 1)
- TAB2 (TGF-beta activated kinase 1 (MAP3K7) binding protein 2)
- TAB3 (TGF-beta activated kinase 1 (MAP3K7) binding protein 3)
- TNIP2 (TNFAIP3 interacting protein 2)
- TNIP3 (TNFAIP3 interacting protein 3)
- TOM1 (target of myb1 membrane trafficking protein)
- TOPBP1 (DNA topoisomerase II binding protein 1)
- UBAC1 (UBA domain containing 1)
- UBL7 (ubiquitin like 7)
- UBQLN1 (ubiquilin 1)
- UBQLN2 (ubiquilin 2)
- UBQLN3 (ubiquilin 3)
- UBQLN4 (ubiquilin 4)
- UBXN1 (UBX domain protein 1)
- UFD1 (ubiquitin recognition factor in ER associated degradation 1)
- UIMC1 (ubiquitin interaction motif containing 1)
- VAV1 (vav guanine nucleotide exchange factor 1)
- VCP (valosin containing protein)
- WDR81 (WD repeat domain 81)
- XRCC1 (X-ray repair cross complementing 1)
- YWHAG (tyrosine 3-monooxygenase/tryptophan 5-monooxygenase activation protein gamma)
- ZBTB1 (zinc finger and BTB domain containing 1)
- ZFAND2B (zinc finger AN1-type containing 2B)
- ZFAND6 (zinc finger AN1-type containing 6)
- ZRANB1 (zinc finger RANBP2-type containing 1)
- ZRANB3 (zinc finger RANBP2-type containing 3)

GO term: modification-dependent protein binding
Binding to a protein upon post-translation modification of the target protein.
Identifier: GO:0140030
Parent terms: is a protein binding
Child terms with annotated genes: polyubiquitin modification-dependent protein binding (53); phosphorylation-dependent protein binding (11); glycosylation-dependent protein binding (1); acetylation-dependent protein binding (2); methylation-dependent protein binding (3); ADP-D-ribose modification-dependent protein binding (6)
